# cell fate commitment

Organism: Homo sapiens
Source: miEAA, miRPathDB GO Biological process mature

microRNAs (36):
- hsa-miR-101-3p
- hsa-miR-1181
- hsa-miR-125a-5p
- hsa-miR-128-1-5p
- hsa-miR-130a-3p
- hsa-miR-133b
- hsa-miR-135a-5p
- hsa-miR-135b-5p
- hsa-miR-138-5p
- hsa-miR-140-5p
- hsa-miR-145-5p
- hsa-miR-146a-5p
- hsa-miR-148a-3p
- hsa-miR-152-3p
- hsa-miR-185-5p
- hsa-miR-199a-3p
- hsa-miR-199a-5p
- hsa-miR-200a-3p
- hsa-miR-200c-3p
- hsa-miR-203a-3p
- hsa-miR-205-5p
- hsa-miR-206
- hsa-miR-218-5p
- hsa-miR-223-3p
- hsa-miR-224-5p
- hsa-miR-27a-3p
- hsa-miR-29a-3p
- hsa-miR-29b-3p
- hsa-miR-31-5p
- hsa-miR-335-5p
- hsa-miR-34a-3p
- hsa-miR-34a-5p
- hsa-miR-34c-5p
- hsa-miR-451a
- hsa-miR-624-3p
- hsa-miR-9-5p
